Organism: Homo sapiens
Source: Human Reference Atlas ASCT+B tables
Organ: large intestine
References: PMID:17934449; https://doi.org/10.1038/nature06196

Gene markers (6):
RGMB, SMOC2, LGR5, SOX9, CD44, LRIG1

Protein markers (6):
- CD44 (CD44 molecule (IN blood group))
- SMOC2 (SPARC related modular calcium binding 2)
- LGR5 (leucine rich repeat containing G protein-coupled receptor 5)
- LRIG1 (leucine rich repeats and immunoglobulin like domains 1)
- SOX9 (SRY-box transcription factor 9)
- RGMB (repulsive guidance molecule BMP co-receptor b)

Cell type: epithelial stem cell, large intestine
Located in: epithelium
